# KYSE30

Organism: Homo sapiens
Source: Harmonizome dataset CCLE Cell Line Gene Expression Profiles
Set type: cell line
Association: gene-cell line associations by differential expression of gene across cell lines
Measurement: gene expression by microarray

High expression (468):
SLC29A3, JUNB, MINK1, ZFP36, CNOT12, SH3GLB2, OSBPL9, LOC90246, NPFFR2, BICDL2, ZDHHC12, CSNK1D, NPEPPS, ANXA9, MOV10, PLD2, IER2, ABCA2, TMC4, GRAMD1C, PCDH1, LINC00486, CHMP1B, MAP2K4, C5AR1,
ZER1, DUSP1, IGF2BP2-AS1, ATF3, MIEF2, AUH, SLC25A25, KLF4, LOC100505918, PIK3IP1, PIERCE1, PRRG2, FAM194C, NHSL3, RHOBTB3, ETV3, H2BC5, P2RX2, PCMTD1, PADI3, LOC100507054, PRB4, TMEM44, HEXD, C20orf202,
KIAA0319L, IGF2BP2, CYP4F12, SPATA1, FOSB, YPEL3, RHBDL2, PATJ, CLIC3, ACOT11, PABPC3, TLR3, CAST, SUMF2, MFSD6, RAB11B, FOS, LPP-AS2, SIRT5, NADSYN1, CITED4, GSTK1, RAB25, RXRA, NR4A1,
CASTOR3P, PPP1R13L, IRF1, SPIN1, BNIPL, TMEM179B, CIZ1, GALNT7, RIOK3, ADGRA3, VTCN1, AKAP10, LINC00550, H2AC15, ALDH3B1, DNAJB1, MUC20, DBT, TMEM53, NATD1, GDE1, HECTD3, AGAP11, TMUB2, RHOB,
ELF3, CCDC24, RAB26, SREBF1, EPB41L4A, ATPAF2, RABGAP1, TOM1L2, LOC285423, ERCC6L2-AS1, ZNF18, MAVS, CALCOCO1, CLDN4, STING1, LRRC37A3, NPDC1, NR2F2, YBX3, JUN, PHYKPL, EGFR, H3C4, APH1A, DRG2,
SOCS3, RBL2, SAMD9, DEFB126, TSC1, ANKRD65, ZNF624, DHRS7B, OSTCP1, ANAPC2, DNAJC16, CDC14B, KRT13, MKNK1, CAPS, TSPAN1, LLGL1, ANKRD13C-DT, NIPSNAP2, ORAI3, SLC30A8, AMBRA1, ACP2, ZFP36L1, LOC339975,
FKBP8, PPCS, LOC442028, RAI1, S100A11, CCL25, PLEKHG6, CTTN, MPRIP, SAGE1, DIRC1, CNGA1, LINC02880, FKBP15, CAPN1, CACHD1, IFT140, FLII, ARRDC1, BCL10, PDZD7, CACNG4, DTX2P1-UPK3BP1-PMS2P11, MCMDC2, DNAI4,
COQ4, PNPLA2, FAM120AOS, COG7, H2BC21, GLI4, ITGB4, ZBTB25, OSR2, TULP2, MALAT1, UCA1, TBC1D9B, MAN2B2, IRS4, ZDHHC5, JOSD2, PDGFD, RALGDS, BTBD8, CBLC, CFAP206, MCCC1, C1QTNF6, SLC1A6,
CIMAP1C, ETHE1, PRRT1, NR4A2, SNX6, PTOV1, LINC02860, BTBD2, CCNL1, ANP32D, AMOTL2, KCNJ13, MOSPD3, EGR1, LOC400655, NCOR1, PPP1R11, GARIN1A, PRRC2B, YIPF1, ITPKC, GABARAPL1, PLIN1, HDHD3, CSN2,
STXBP2, ESX1, ALOX15, SPATA9, SECTM1, PPP1R15A, EML2, PRSS22, METTL25B, BBLN, TMEM125, CLPTM1, TJP3, H2BC6, GOLPH3L, ROGDI, LOC100507461, LOC100506272, B3GNT5, PPP1R15B, C1RL, MIR205HG, CCDC160, AGR2, DMPK,
PRSS8, CCDC17, PRDX5, GNG13, TTC32, TBCK, PSG3, SMIM5, BRD8, CDH5, BAIAP3, LOC100131564, LRRC18, STOML3, MUC3A, TUSC7, SERINC2, SLC44A2, MMP28, C1orf210, HCG4, UPK2, TTC14, SPATA24, CCDC70,
MED25, SLC35D2, MLXIP, KATNIP, STPG3, GPR108, MAN1B1, OR8G2P, DMWD, JUND, MCUR1, TNFRSF21, FPGT, TANC2, HOXA1, OR7D2, H2BC10, SPO11, KPNA6, OOSP2, FBXW5, OMA1, SLCO6A1, UPK3B, FER1L4,
USP25, TRIM52, LOC100652931, TESK2, CBR3-AS1, SACK1B, GARIN4, DUSP10, LOC100130264, MNT, CITED2, DUSP18, LOC100505474, CBLL2, MRPS17, H2BC7, TMEM219, SLC23A3, TMBIM1, IFNL2, SSH3, METTL27, NXF5, MRPS15, LIPH,
CORO2A, GABARAP, LOC644794, VPS8, SHMT1, P2RY4, FANCD2OS, PTPA, WWP1, MCL1, LIMA1, HFE, TMEM245, CECR3, OR1F1, CDKN2B, TGFBR1, SLU7, AHR, MADCAM1, NEUROD6, OLIG3, FBXL14, SPRR3, TRIM40,
BTG1, PSMD5, DTX2, LRSAM1, PTGES, CAPNS1, PSAPL1, PCP2, TRIM41, PCDHA9, ERAP1, ATG5, NDFIP2, DEFB123, CHCHD2, ZNF286A, MKNK2, RNASEL, ERGIC3, SCP2, PEX2, TAPBPL, MUC16, LSR, SCAF1,
MAP2K7, STX8, PYROXD2, LYPD3, NEAT1, PLEC, VSIR, CAMK2G, KCNJ2-AS1, TTC19, NKAIN3, PAQR7, TVP23C, CHMP4B, CAMSAP3, H2BC8, LOC554206, TBC1D10A, PP14571, LENG9, KRTAP7-1, NLRP2, CORO1B, LRATD1, LANCL2,
PKD1L2, COL28A1, LOC100507547, RLF, PRKAA1, RB1CC1, VAMP2, ATF6B, PACSIN3, SERPINA12, TMEM59, COQ8B, FOXO3, COX10, TINCR, SPATA31G1, GFRA4, KDELR1, PKN2, RHBDF1, MOB3C, HSD17B3, CEBPD, TMEM80, ZNF713,
LDAF1, ALKBH5, ZNF385A, YPEL5, STX17, EIF4A2, BMP5, CRISP3, OTUB1, DLG5, SLC9A1, EPHA4, GATA3, CTBS, RANBP9, NEBL, NYNRIN, IL36RN, ENPP5, CLDN9, RHO, KLRD1, FGF10, LITAF, CLHC1,
PLEKHS1, TRIM62, TMEM95, ELMO3, SEC61G, PSCA, STX19, CHURC1, MAT2B, FOXN1, PBX2, TBC1D8B, GARIN3, HS2ST1, BTBD9, ARHGAP1, BCAM, SENP2

Low expression (548):
AMD1, DTYMK, TTL, MTERF4, PFDN2, PARP2, UBR7, GABPB1, DUSP12, TUBA1B, PDSS1, NCAPD3, TRAPPC4, SCFD2, PRADC1, NT5C3A, ENOPH1, AEN, HMBS, PSME4, FARSB, THAP4, SLC25A19, POLA1, WARS1,
PAK1IP1, CTPS1, NEMP1, MPV17L2, DCUN1D4, SLF1, NME1, ATG4B, PSMC3IP, EEFSEC, EME1, LRP8, NAA15, PAICS, CENPO, LRR1, SAC3D1, TENT4A, DHODH, NIPA2, PNPT1, PUS7, URB2, FASTKD2, LNPK,
PAQR4, METTL3, SLC7A1, RIOK1, ALYREF, NDUFS6, HAUS2, MCM6, EXOSC9, RRM1, C9orf40, ABCE1, SLC29A1, NREP, CEP72, PPRC1, JMJD6, MCM10, LOC100129104, NUDC, CHAC2, DDX50, PNO1, PIGW, DSN1,
PPP1R8, RAB11FIP2, HAUS7, NDUFAF4, ZWILCH, RPA2, BRCA2, PPAN, MIEF1, RFC3, ACAT1, CSE1L, UCK2, PFAS, PPP1R7, INS, RANGAP1, CIP2A, HIRIP3, TTF2, MCM5, MRPS23, DDX21, PSMA7, NFX1,
DDIAS, RRP9, KERA, MPHOSPH6, ANAPC7, ESM1, PRPS1, BUD13, UBE2G2, MRTO4, KLHL34, MTMR10, LSM5, TUBA8, SDR39U1, GPATCH4, LINC00327, GNL3, SKA3, POLG, NDUFB6, HAUS6, TIPIN, DNAJC17, AVL9,
VRK1, C4orf46, FAM216A, POLA2, NR2C2AP, ITPKA, AFG2A, CENPM, AIMP2, SHCBP1, ORC6, CHEK1, NOM1, CDC6, MPHOSPH9, NCAPH2, EMC9, PUS1, RBBP7, RPS19BP1, ATP6V0A2, MND1, GTSE1, KLK1, PDCD11,
FTSJ1, CPAP, PDHA1, MRPL3, E2F1, MAD2L1, RFK, MAGED1, DNAJC8, MELK, TUBGCP5, MIR3682, NOAZFP, SMC2, MCM2, DUSP7, SLC25A32, SETMAR, MASTL, BLOC1S6, KNSTRN, PGP, HMGB3, CARS2, C2orf69,
CEP135, TRMU, LYAR, CTU2, BYSL, ADSL, TGM1, DDX24, TOMM40L, SEPTIN2, PDE12, HCCS, NIFK, METTL1, ZNF142, NGDN, PAGE5, POLR3K, BHMT2, EXOSC3, EXO1, MIS18A, TMEM138, SMC1A, CCT7,
UTP18, EIF4E, MCMBP, HYOU1, DCP1B, NCAPG2, MZT1, PRMT5, PTP4A1, MTRR, OGFOD1, CTDP1, IFRD2, GRIA4, USP46, LSM3, TASOR2, CDAN1, ARHGAP11A, POLH, TSEN15, BMP2K, DTL, UTP20, CDCA5,
CTNNBL1, HNRNPAB, RANBP1, CDC45, BRD9, CCT2, FEN1, APTX, TEX30, PUM3, WDR3, CENPW, TCF19, RAD54L, STK25, SRM, DSCC1, PAQR3, RBM3, TIMM21, WDR43, LTV1, CACNA2D2, METTL17, LOXL3,
NOP9, YRDC, AURKA, CENPN, MIX23, RNASEH1, CHAF1B, PLK4, SNRPD1, DDX43, ZPR1, RRP8, MPC1, RUVBL1, PRC1, ZKSCAN2, DNAJB5, MZB1, ZNF672, HYCC2, KLC1, HAUS8, PTPN11, RCL1, RBM6,
ALG9, TRIP13, ZWINT, APOO, TMPO, MRPL39, THUMPD3, SACS, KIF15, GAR1, FAM170B, RASGRP2, MRPL42, DDX39A, CHCHD4, DIAPH3, PRXL2B, ZNF367, SUPT16H, TNPO1, FANCA, RPP40, ESPL1, WDR4, C5orf34,
RNASEH2A, RAD18, HSD17B10, LAMP5, DHX15, PTS, NIF3L1, WDR12, XRCC3, MTHFD1L, SEC22C, STIL, TANGO6, ANGEL2, DDX10, TUBGCP4, OXNAD1, ADO, HSPA8, UBIAD1, CNOT9, TRIM37, MOB2, H2AZ1, FIGNL1,
EIF4EBP1, KNTC1, GINS3, BAG5, WDR76, CENPL, ERICH4, ORC2, KNL1, PDCL2, DDX55, ZNF143, ATAD3A, RCHY1, FANCD2, WDR25, PINX1, NSUN2, BUB1B, TWNK, CLASP2, LOC100506289, ALDH8A1, FLVCR1, INPPL1,
NUSAP1, ESCO2, ZNF764, RRM2, SLC25A15, MARS1, DHX9, PCNA, NDUFS1, SFXN2, DYNC1LI1, POC1A, SNORA74A, GSKIP, CDK1, JADE1, SRPRB, BRIP1, TOMM22, RBM28, SPAG5, ARL13B, UBE2T, PSMD6, DPH6,
TTC13, LOC81691, NAP1L4, HERC2, GPN3, ZNF445, MANF, PARP11, RACGAP1, ATRIP, POLQ, SAP30, SCO2, PDXP, PPP2R3B, FOXM1, UCHL5, TUBG1, MRPL36, KATNB1, PTAR1, MCM8, NDUFS2, TICRR, POGK,
SDF2L1, NOC3L, CCNA2, ING5, SUGP2, ZNF8, G3BP2, XRCC5, SEC13, ZNF202, PLGRKT, DKC1, SNRNP48, ATP8A2, SMARCA2, POLE2, DDX18, H2AX, NARS2, NUF2, LINC00515, POLR1B, SOD2, NUP107, UTP15,
NDUFA6, LINC01561, FN3KRP, RPP14, RAD51AP1, EIF2S1, CAD, CEP57L1, CDCA4, DIXDC1, TCHP, HJURP, CPSF2, MTFP1, EIF2B2, LIN54, CES1P1, BARD1, DDX54, PRLR, PDCD5, GINS2, ATP5MC1, FBXO22, AARSD1,
UPRT, WRNIP1, TRAF1, INCENP, NCAPG, GCN1, CENPF, POLR3H, BRPF1, FANCB, PRAC1, OTULIN, RPE, DCUN1D5, MTBP, FRZB, ANKLE1, CLEC10A, RP2, TRARG1, KRT77, WFDC2, BOLA3, RBBP8, ELP6,
EIF3J, KISS1R, DLAT, ZNF37A, NOP2, FANCI, AGFG1, OSGEP, USE1, SKA1, WDR62, STOML2, MAGEA11, GALNTL5, AHCTF1, KDM2B, PPP4R2, SETD4, RASSF1, ORC1, ST3GAL2, CD14, RFC5, CCNE1, SACK1D,
PRMT7, GINS1, LOC100507630, PSMD8, ALKBH8, MBTPS2, HIGD1B, LYRM4, MTFR2, ANKRD54, ALDH1B1, EAF1, NLN, EXOSC8, MAGEB4, HMGB1, PSMD1, TOPBP1, BUB1, DESI1, STX2, FASTKD1, SUV39H1, MYBL2, HDLBP,
RNF138, DCLRE1B, ATAD5, FIRRM, RBX1, IGSF21, GOSR2, MRPL17, CEP128, GNL3L, DANCR, RP9, RFC4, DGKB, EXOG, NEIL3, NOP58, CMSS1, CKAP2L, ZNF493, WDR36, RNF34, RMDN3
